UMP catabolic process
Rattus norvegicus, Gene Ontology annotations

The chemical reactions and pathways resulting in the breakdown of UMP, uridine monophosphate.

Identifier: GO:0046050
Synonyms: UMP breakdown; UMP catabolism; UMP degradation
Parent terms: is a pyrimidine ribonucleoside monophosphate catabolic process; is a pyrimidine ribonucleotide catabolic process; is a UMP metabolic process
Aspect: biological process
Evidence codes: IDA direct assay; IEA electronic annotation; ISO sequence orthology

Genes annotated directly (4):
- Dpyd (dihydropyrimidine dehydrogenase): involved in, ISO
- Dpys (dihydropyrimidinase): involved in, IDA PMID:8307005; ISO
- Nt5c (5', 3'-nucleotidase, cytosolic): involved in, ISO
- Nt5c3a (5'-nucleotidase, cytosolic IIIA): involved in, ISO

Genes annotated directly: involved in, IEA; ISO (4):
Nt5m, Upb1, Upp1, Upp2
